Organism: Mus musculus
Source: Gene Ontology annotations
Aspect: biological process
Evidence codes: IBA biological aspect of ancestor

Genes annotated directly: involved in, IBA (18):
- Atg13 (autophagy related 13)
- Atg2b (autophagy related 2B)
- Atg9b (autophagy related 9B)
- Snx30 (sorting nexin family member 30)
- Atg7 (autophagy related 7)
- Atg4c (autophagy related 4C, cysteine peptidase)
- Snx7 (sorting nexin 7)
- Atg12 (autophagy related 12)
- Atg5 (autophagy related 5)
- Atg9a (autophagy related 9A)
- Atg4b (autophagy related 4B, cysteine peptidase)
- Atg2a (autophagy related 2A)
- Atg4a (autophagy related 4A, cysteine peptidase)
- Atg4d (autophagy related 4D, cysteine peptidase)
- Ulk1 (unc-51 like kinase 1)
- Ulk3 (unc-51-like kinase 3)
- Ulk2 (unc-51 like kinase 2)
- Rb1cc1 (RB1-inducible coiled-coil 1)

GO term: piecemeal microautophagy of the nucleus
Degradation of a cell nucleus by microautophagy.
Identifier: GO:0034727
Synonyms: PMN
Parent terms: is a microautophagy; is a nucleophagy
